Set: MP:0000864 abnormal cerebellum vermis morphology
Species: Mus musculus
Database: Enrichr library MGI Mammalian Phenotype 2017
Set type: genes associated with a phenotype

Genes (15):
- Pax5 (paired box 5)
- En2 (engrailed 2)
- Atxn7 (ataxin 7)
- Ctnna2 (catenin alpha 2)
- Ahi1 (Abelson helper integration site 1)
- Tor1a (torsin family 1, member A (torsin A))
- En1 (engrailed 1)
- Fgfr1 (fibroblast growth factor receptor 1)
- Scyl1 (SCY1-like 1 (S. cerevisiae))
- Kcnj6 (potassium inwardly-rectifying channel, subfamily J, member 6)
- Fgf17 (fibroblast growth factor 17)
- Napa (N-ethylmaleimide sensitive fusion protein attachment protein alpha)
- Zic4 (zinc finger protein of the cerebellum 4)
- Zic1 (zinc finger protein of the cerebellum 1)
- Zfp423 (zinc finger protein 423)
